SNHG5 (Homo sapiens): relations recorded in curated interaction databases

SNHG5 interacts with APEX1 (BioGRID) [PMID 28986522]; DDX39A (BioGRID) [PMID 32393512].